Organism: Homo sapiens
Source: Enrichr library GlyGen Glycosylated Proteins 2022
Set type: proteins carrying a glycan
Resource: https://www.glygen.org/

Genes (15):
- AFM (afamin)
- AHSG (alpha 2-HS glycoprotein)
- APOH (apolipoprotein H)
- CFH (complement factor H)
- HP (haptoglobin)
- HPX (hemopexin)
- ITIH4 (inter-alpha-trypsin inhibitor heavy chain 4)
- KNG1 (kininogen 1)
- LRG1 (leucine rich alpha-2-glycoprotein 1)
- ORM1 (orosomucoid 1)
- ORM2 (orosomucoid 2)
- PTGDS (prostaglandin D2 synthase)
- SERPINA1 (serpin family A member 1)
- TF (transferrin)
- VTN (vitronectin)

Gene set: G36131WL
